microRNA set: recycling endosome lumen (GO:0034777)
Species: Homo sapiens
Database: miEAA, GO Annotations indirect mature

microRNAs (1):
- hsa-miR-335-5p
